Organism: Homo sapiens
Source: miEAA, GO Annotations indirect mature

microRNAs (223):
hsa-miR-4659a-3p, hsa-miR-455-3p, hsa-miR-6838-5p, hsa-miR-6516-5p, hsa-miR-4421, hsa-miR-4649-3p, hsa-miR-484, hsa-miR-383-3p, hsa-miR-339-5p, hsa-miR-3678-3p, hsa-miR-3622b-3p, hsa-miR-3924, hsa-miR-5699-5p, hsa-miR-4452, hsa-miR-877-3p, hsa-miR-4659b-3p, hsa-miR-7152-5p, hsa-miR-500a-3p, hsa-miR-181c-5p, hsa-miR-3926, hsa-miR-488-3p, hsa-miR-616-5p, hsa-miR-5186, hsa-miR-541-3p, hsa-miR-92b-3p,
hsa-miR-19b-3p, hsa-miR-3929, hsa-miR-3913-5p, hsa-miR-6783-5p, hsa-miR-4476, hsa-miR-181b-5p, hsa-miR-92a-3p, hsa-miR-6881-3p, hsa-miR-124-3p, hsa-miR-103a-3p, hsa-miR-6134, hsa-miR-6818-3p, hsa-miR-876-5p, hsa-miR-3622a-3p, hsa-miR-6765-3p, hsa-miR-4303, hsa-miR-4262, hsa-miR-1292-3p, hsa-miR-935, hsa-miR-3646, hsa-miR-6502-3p, hsa-miR-4775, hsa-miR-4722-5p, hsa-miR-8065, hsa-miR-6851-5p,
hsa-miR-4698, hsa-miR-1256, hsa-miR-450a-1-3p, hsa-miR-4714-3p, hsa-miR-1247-3p, hsa-miR-30c-1-3p, hsa-miR-6849-3p, hsa-miR-6509-3p, hsa-miR-340-5p, hsa-miR-133b, hsa-miR-555, hsa-miR-4278, hsa-miR-3167, hsa-miR-6760-3p, hsa-miR-5586-3p, hsa-miR-500b-3p, hsa-miR-1199-5p, hsa-miR-6077, hsa-miR-505-5p, hsa-miR-7977, hsa-miR-5094, hsa-miR-4778-3p, hsa-miR-6824-5p, hsa-miR-4310, hsa-miR-3617-3p,
hsa-miR-548aq-3p, hsa-miR-7111-3p, hsa-miR-526b-5p, hsa-miR-3122, hsa-miR-1260b, hsa-miR-1323, hsa-miR-548j-3p, hsa-miR-593-3p, hsa-miR-4728-5p, hsa-miR-133a-3p, hsa-miR-6785-5p, hsa-miR-10a-5p, hsa-miR-591, hsa-miR-1827, hsa-miR-181a-2-3p, hsa-miR-940, hsa-miR-7-5p, hsa-miR-377-5p, hsa-miR-4758-3p, hsa-miR-3613-3p, hsa-miR-216a-3p, hsa-miR-887-5p, hsa-miR-183-3p, hsa-miR-6500-3p, hsa-miR-223-3p,
hsa-miR-2909, hsa-miR-3606-5p, hsa-miR-4433a-3p, hsa-miR-6893-5p, hsa-miR-548ae-3p, hsa-miR-6880-5p, hsa-miR-32-3p, hsa-miR-3614-5p, hsa-miR-7847-3p, hsa-miR-4795-3p, hsa-miR-1260a, hsa-miR-4468, hsa-miR-181a-5p, hsa-miR-6808-5p, hsa-miR-6780a-5p, hsa-miR-6748-3p, hsa-miR-1-3p, hsa-miR-7160-5p, hsa-miR-6732-3p, hsa-miR-2467-3p, hsa-miR-30b-3p, hsa-miR-149-3p, hsa-miR-3689b-3p, hsa-miR-26b-5p, hsa-miR-6780a-3p,
hsa-miR-497-5p, hsa-miR-615-3p, hsa-miR-1233-3p, hsa-miR-6513-5p, hsa-miR-548s, hsa-miR-9-5p, hsa-miR-6799-5p, hsa-miR-195-5p, hsa-miR-324-3p, hsa-miR-1224-3p, hsa-miR-371b-5p, hsa-miR-8064, hsa-miR-548m, hsa-miR-3681-3p, hsa-miR-6789-5p, hsa-miR-6876-5p, hsa-miR-16-5p, hsa-miR-6499-3p, hsa-miR-15b-5p, hsa-miR-3689d, hsa-miR-3689a-3p, hsa-miR-3065-3p, hsa-miR-548aj-3p, hsa-miR-181d-5p, hsa-miR-126-5p,
hsa-miR-4478, hsa-miR-186-5p, hsa-miR-15a-5p, hsa-miR-10b-5p, hsa-miR-1290, hsa-miR-548x-3p, hsa-miR-32-5p, hsa-miR-7106-5p, hsa-miR-548ah-3p, hsa-miR-493-5p, hsa-miR-6895-3p, hsa-miR-1273h-5p, hsa-miR-3182, hsa-miR-107, hsa-miR-544b, hsa-miR-654-5p, hsa-miR-4697-3p, hsa-miR-31-3p, hsa-miR-2278, hsa-miR-367-3p, hsa-miR-34b-3p, hsa-miR-424-5p, hsa-miR-432-5p, hsa-miR-125b-5p, hsa-miR-1225-3p,
hsa-miR-6883-5p, hsa-miR-5681a, hsa-miR-3689c, hsa-miR-548o-3p, hsa-miR-485-5p, hsa-miR-6086, hsa-miR-129-5p, hsa-miR-532-3p, hsa-miR-3662, hsa-miR-4756-3p, hsa-miR-7850-5p, hsa-miR-548am-3p, hsa-miR-4684-5p, hsa-miR-5582-3p, hsa-miR-6884-5p, hsa-miR-6751-3p, hsa-miR-19a-3p, hsa-miR-766-5p, hsa-miR-363-3p, hsa-miR-4519, hsa-miR-5699-3p, hsa-let-7b-5p, hsa-miR-6733-3p, hsa-miR-6740-3p, hsa-miR-141-5p,
hsa-miR-3189-5p, hsa-miR-7157-5p, hsa-miR-4668-3p, hsa-miR-30c-2-3p, hsa-miR-7162-3p, hsa-miR-3912-5p, hsa-miR-25-3p, hsa-miR-155-5p, hsa-miR-4693-3p, hsa-miR-5587-5p, hsa-miR-128-3p, hsa-miR-16-1-3p, hsa-miR-7854-3p, hsa-miR-888-5p, hsa-miR-373-5p, hsa-miR-6779-5p, hsa-miR-4768-3p, hsa-miR-1228-5p, hsa-miR-6730-5p, hsa-miR-665, hsa-miR-3190-5p, hsa-miR-6788-5p, hsa-miR-34c-3p

microRNA set: viral budding from plasma membrane (GO:0046761)
